Organism: Homo sapiens
Source: Harmonizome dataset HMDB Metabolites of Enzymes
Set type: metabolite
Association: protein-metabolite associations by manual literature curation
Measurement: association by literature curation

Genes (34):
LIPC APOA4 CPT1A LIPF MOGAT2 APOE PLB1 APOB MTTP LPL CEL PNPLA3 CES1 PNLIP APOC3 MOGAT3 CPT1B DGAT2 CD36 PNLIPRP1 P4HB APOA1 MOGAT1 LIPG CETP
LIPA PNPLA4 CPT2 MGLL DGAT1 PNLIPRP2 APOA5 SLC27A1 LIPE

Gene list: TG(22:5(4Z,7Z,10Z,13Z,16Z)/20:2n6/20:5(5Z,8Z,11Z,14Z,17Z))
Link: http://www.hmdb.ca/metabolites/HMDB55049
